Relations of Homo sapiens PPDPFL in curated interaction databases, through Pathway Commons

PPDPFL interacts with PCBP4 (BioGRID) [PMID 33961781].